Organism: Homo sapiens
Source: miEAA, GO Annotations indirect mature

microRNAs (630):
hsa-miR-223-5p, hsa-miR-30c-5p, hsa-miR-6858-3p, hsa-miR-6879-5p, hsa-miR-15a-3p, hsa-miR-181a-5p, hsa-miR-640, hsa-miR-513c-3p, hsa-miR-4729, hsa-miR-29a-3p, hsa-miR-3613-3p, hsa-miR-3675-5p, hsa-miR-32-3p, hsa-miR-548ao-3p, hsa-miR-619-5p, hsa-miR-708-3p, hsa-miR-520d-5p, hsa-miR-1249-5p, hsa-miR-1911-3p, hsa-miR-3160-3p, hsa-miR-6088, hsa-miR-3173-3p, hsa-miR-664b-3p, hsa-miR-4645-3p, hsa-miR-302d-3p,
hsa-miR-520f-3p, hsa-miR-6873-5p, hsa-miR-502-5p, hsa-miR-4801, hsa-miR-34a-5p, hsa-miR-466, hsa-miR-186-3p, hsa-miR-5700, hsa-miR-4666a-5p, hsa-miR-153-5p, hsa-miR-145-5p, hsa-let-7g-3p, hsa-miR-519c-3p, hsa-miR-15b-5p, hsa-miR-6086, hsa-miR-548n, hsa-miR-9500, hsa-miR-21-5p, hsa-miR-526b-3p, hsa-miR-6780a-5p, hsa-miR-4501, hsa-miR-30b-5p, hsa-miR-4790-5p, hsa-miR-3165, hsa-miR-4496,
hsa-miR-3689d, hsa-miR-4696, hsa-miR-6845-3p, hsa-miR-519d-5p, hsa-miR-6089, hsa-miR-6809-3p, hsa-miR-1307-3p, hsa-miR-6085, hsa-miR-5689, hsa-miR-6838-5p, hsa-miR-20b-5p, hsa-miR-452-5p, hsa-miR-320b, hsa-miR-8055, hsa-miR-6499-3p, hsa-miR-4683, hsa-miR-148b-3p, hsa-miR-216a-3p, hsa-miR-375-3p, hsa-miR-149-3p, hsa-miR-26a-5p, hsa-miR-6500-3p, hsa-miR-5706, hsa-miR-4723-3p, hsa-miR-519b-3p,
hsa-miR-122-5p, hsa-miR-942-3p, hsa-miR-185-5p, hsa-miR-499b-3p, hsa-miR-548c-3p, hsa-miR-495-5p, hsa-miR-1-3p, hsa-miR-526b-5p, hsa-miR-185-3p, hsa-miR-1237-3p, hsa-miR-3919, hsa-miR-4646-5p, hsa-miR-499a-5p, hsa-miR-5197-3p, hsa-miR-4768-3p, hsa-miR-8070, hsa-miR-5186, hsa-miR-4480, hsa-miR-892c-5p, hsa-miR-18a-3p, hsa-miR-4654, hsa-miR-130b-3p, hsa-miR-4436b-3p, hsa-miR-4435, hsa-miR-148a-5p,
hsa-miR-6878-3p, hsa-miR-6881-5p, hsa-miR-6754-3p, hsa-miR-4640-5p, hsa-miR-885-5p, hsa-miR-4755-3p, hsa-miR-4731-3p, hsa-miR-3156-5p, hsa-miR-1250-3p, hsa-miR-4531, hsa-miR-4638-5p, hsa-miR-2114-3p, hsa-miR-25-3p, hsa-miR-101-3p, hsa-miR-519d-3p, hsa-miR-6740-3p, hsa-miR-3198, hsa-miR-98-5p, hsa-miR-4692, hsa-miR-520d-3p, hsa-miR-4726-5p, hsa-miR-4676-5p, hsa-miR-6836-5p, hsa-miR-4662a-5p, hsa-miR-455-3p,
hsa-miR-6893-5p, hsa-miR-6867-5p, hsa-miR-221-3p, hsa-miR-504-3p, hsa-miR-211-5p, hsa-miR-6741-3p, hsa-miR-1827, hsa-miR-6848-3p, hsa-miR-1185-5p, hsa-miR-6739-5p, hsa-miR-6744-3p, hsa-miR-6891-5p, hsa-miR-6506-5p, hsa-miR-520h, hsa-miR-612, hsa-miR-6808-5p, hsa-miR-1227-3p, hsa-miR-486-3p, hsa-miR-4680-5p, hsa-miR-4446-3p, hsa-miR-5192, hsa-miR-193b-5p, hsa-miR-497-5p, hsa-miR-6856-5p, hsa-miR-143-5p,
hsa-miR-3911, hsa-miR-4656, hsa-miR-506-5p, hsa-miR-5684, hsa-miR-6833-3p, hsa-miR-583, hsa-miR-6874-3p, hsa-miR-6758-5p, hsa-miR-6823-3p, hsa-miR-92b-3p, hsa-miR-7-5p, hsa-miR-1207-5p, hsa-miR-28-5p, hsa-miR-3606-3p, hsa-miR-4316, hsa-miR-3664-5p, hsa-miR-4695-5p, hsa-miR-939-3p, hsa-miR-1468-3p, hsa-miR-298, hsa-miR-4649-3p, hsa-let-7a-3p, hsa-miR-6797-5p, hsa-miR-2467-3p, hsa-miR-4689,
hsa-miR-6859-3p, hsa-miR-7851-3p, hsa-miR-198, hsa-miR-513b-5p, hsa-miR-29b-3p, hsa-miR-4673, hsa-miR-5196-3p, hsa-miR-5586-5p, hsa-miR-6513-5p, hsa-miR-1251-5p, hsa-miR-6516-5p, hsa-miR-891a-3p, hsa-miR-320a-3p, hsa-miR-548f-5p, hsa-miR-520c-3p, hsa-miR-3973, hsa-miR-6832-5p, hsa-miR-30e-5p, hsa-miR-7158-3p, hsa-miR-513a-3p, hsa-miR-558, hsa-miR-192-3p, hsa-miR-548s, hsa-miR-3664-3p, hsa-miR-335-3p,
hsa-miR-532-3p, hsa-miR-4778-5p, hsa-miR-4326, hsa-miR-5093, hsa-miR-744-3p, hsa-miR-6877-3p, hsa-miR-579-3p, hsa-miR-6784-5p, hsa-miR-132-3p, hsa-miR-6817-3p, hsa-miR-5693, hsa-miR-297, hsa-miR-372-3p, hsa-miR-4329, hsa-miR-204-5p, hsa-miR-627-3p, hsa-miR-3674, hsa-miR-6807-5p, hsa-miR-4635, hsa-miR-7158-5p, hsa-miR-4768-5p, hsa-miR-1270, hsa-miR-4295, hsa-miR-155-5p, hsa-miR-2115-3p,
hsa-miR-6083, hsa-miR-5004-5p, hsa-miR-4782-5p, hsa-miR-6780a-3p, hsa-miR-19b-3p, hsa-miR-4257, hsa-miR-5011-5p, hsa-miR-3929, hsa-miR-548av-3p, hsa-miR-7151-3p, hsa-miR-766-3p, hsa-miR-93-5p, hsa-miR-23b-3p, hsa-miR-126-5p, hsa-miR-6720-5p, hsa-miR-363-5p, hsa-miR-1909-3p, hsa-miR-550b-3p, hsa-miR-4421, hsa-miR-99b-3p, hsa-miR-24-3p, hsa-miR-17-5p, hsa-miR-661, hsa-miR-7855-5p, hsa-miR-4524b-5p,
hsa-miR-4728-5p, hsa-miR-524-5p, hsa-miR-4649-5p, hsa-miR-3686, hsa-miR-6851-5p, hsa-miR-573, hsa-miR-1262, hsa-miR-4632-5p, hsa-miR-1303, hsa-miR-6888-5p, hsa-miR-4438, hsa-miR-1288-5p, hsa-miR-4514, hsa-miR-6751-3p, hsa-miR-4700-3p, hsa-miR-7161-5p, hsa-miR-8073, hsa-miR-202-5p, hsa-miR-4770, hsa-miR-4684-5p, hsa-miR-6722-3p, hsa-miR-125a-5p, hsa-miR-7160-5p, hsa-miR-489-3p, hsa-miR-6736-3p,
hsa-miR-10a-5p, hsa-miR-149-5p, hsa-miR-383-3p, hsa-miR-1299, hsa-miR-3605-5p, hsa-miR-6745, hsa-miR-6883-5p, hsa-miR-4537, hsa-miR-214-3p, hsa-miR-204-3p, hsa-miR-4787-3p, hsa-miR-363-3p, hsa-miR-153-3p, hsa-miR-7111-3p, hsa-miR-30a-5p, hsa-miR-3689c, hsa-miR-4306, hsa-miR-4524a-5p, hsa-miR-6837-3p, hsa-miR-6820-3p, hsa-miR-6736-5p, hsa-miR-590-5p, hsa-miR-651-3p, hsa-miR-30c-2-3p, hsa-miR-20a-5p,
hsa-miR-3187-3p, hsa-miR-412-3p, hsa-miR-4769-3p, hsa-miR-376a-2-5p, hsa-miR-4645-5p, hsa-miR-1277-5p, hsa-miR-4524b-3p, hsa-miR-1224-5p, hsa-miR-361-5p, hsa-miR-548g-3p, hsa-miR-548x-5p, hsa-miR-6890-3p, hsa-miR-302b-3p, hsa-miR-6832-3p, hsa-miR-192-5p, hsa-miR-106b-5p, hsa-miR-670-5p, hsa-miR-147a, hsa-miR-2054, hsa-miR-3192-5p, hsa-miR-7703, hsa-miR-208b-3p, hsa-miR-3658, hsa-miR-215-5p, hsa-miR-377-5p,
hsa-miR-1304-3p, hsa-miR-3121-3p, hsa-miR-22-3p, hsa-miR-6759-5p, hsa-miR-7110-3p, hsa-miR-552-3p, hsa-miR-652-3p, hsa-miR-6790-3p, hsa-miR-187-3p, hsa-miR-423-5p, hsa-miR-6799-5p, hsa-miR-5696, hsa-miR-3925-5p, hsa-miR-519a-3p, hsa-miR-139-5p, hsa-miR-6735-5p, hsa-miR-4762-5p, hsa-miR-190a-3p, hsa-miR-376c-3p, hsa-miR-574-5p, hsa-miR-6821-3p, hsa-miR-4708-5p, hsa-miR-615-3p, hsa-miR-887-5p, hsa-miR-143-3p,
hsa-miR-4735-5p, hsa-miR-3184-5p, hsa-miR-4283, hsa-miR-380-3p, hsa-miR-186-5p, hsa-miR-520g-3p, hsa-miR-3614-5p, hsa-miR-520e-3p, hsa-miR-26a-2-3p, hsa-miR-5699-3p, hsa-miR-32-5p, hsa-miR-548u, hsa-miR-6508-3p, hsa-miR-1248, hsa-miR-212-5p, hsa-miR-484, hsa-miR-644a, hsa-miR-3934-3p, hsa-miR-520b-3p, hsa-miR-3915, hsa-miR-6860, hsa-miR-6504-3p, hsa-miR-3650, hsa-miR-151b, hsa-miR-6819-3p,
hsa-miR-517a-3p, hsa-miR-6802-3p, hsa-miR-208a-3p, hsa-miR-4757-5p, hsa-miR-374c-5p, hsa-miR-5701, hsa-miR-7843-5p, hsa-miR-302c-3p, hsa-miR-4769-5p, hsa-miR-4796-3p, hsa-miR-548g-5p, hsa-miR-367-5p, hsa-miR-940, hsa-miR-10b-5p, hsa-miR-942-5p, hsa-miR-510-5p, hsa-miR-1267, hsa-miR-548aj-5p, hsa-miR-6728-5p, hsa-miR-6873-3p, hsa-miR-1324, hsa-miR-4795-3p, hsa-miR-26a-1-3p, hsa-miR-6868-3p, hsa-miR-5189-5p,
hsa-miR-4277, hsa-miR-3666, hsa-miR-3176, hsa-miR-4644, hsa-miR-4784, hsa-miR-3646, hsa-miR-30d-5p, hsa-miR-877-5p, hsa-miR-589-5p, hsa-miR-7106-5p, hsa-miR-5089-5p, hsa-miR-130a-3p, hsa-miR-6843-3p, hsa-miR-8067, hsa-miR-588, hsa-miR-567, hsa-miR-582-3p, hsa-miR-4756-3p, hsa-miR-4775, hsa-miR-7109-3p, hsa-miR-3616-5p, hsa-miR-4670-3p, hsa-miR-764, hsa-miR-4786-5p, hsa-miR-3684,
hsa-miR-6507-3p, hsa-miR-3122, hsa-miR-520a-3p, hsa-miR-4487, hsa-miR-6728-3p, hsa-miR-6731-3p, hsa-miR-6825-5p, hsa-miR-129-5p, hsa-miR-200c-3p, hsa-miR-6779-5p, hsa-miR-424-5p, hsa-miR-1273h-5p, hsa-miR-6769b-3p, hsa-miR-2681-5p, hsa-miR-93-3p, hsa-miR-8063, hsa-miR-3934-5p, hsa-miR-376a-5p, hsa-miR-7977, hsa-miR-124-3p, hsa-miR-3127-3p, hsa-miR-4753-5p, hsa-miR-3183, hsa-miR-518a-5p, hsa-miR-221-5p,
hsa-miR-193b-3p, hsa-miR-302e, hsa-miR-3924, hsa-miR-619-3p, hsa-miR-6748-5p, hsa-miR-3187-5p, hsa-miR-6511a-5p, hsa-miR-578, hsa-miR-6840-3p, hsa-miR-646, hsa-miR-367-3p, hsa-miR-4743-3p, hsa-miR-548m, hsa-miR-516b-5p, hsa-miR-431-5p, hsa-miR-4652-3p, hsa-miR-4698, hsa-miR-6077, hsa-miR-203a-3p, hsa-miR-6080, hsa-miR-6744-5p, hsa-miR-5589-5p, hsa-miR-99a-3p, hsa-miR-450a-1-3p, hsa-miR-302a-3p,
hsa-miR-3689b-3p, hsa-miR-5589-3p, hsa-miR-3667-5p, hsa-miR-1304-5p, hsa-miR-3191-5p, hsa-miR-4284, hsa-miR-4763-3p, hsa-miR-4776-3p, hsa-miR-4753-3p, hsa-miR-625-3p, hsa-miR-6776-5p, hsa-miR-19a-3p, hsa-miR-3164, hsa-miR-503-5p, hsa-miR-485-5p, hsa-miR-4432, hsa-miR-1296-5p, hsa-miR-4325, hsa-miR-4489, hsa-miR-4437, hsa-miR-5704, hsa-miR-4751, hsa-miR-6508-5p, hsa-miR-3065-5p, hsa-miR-107,
hsa-miR-5584-5p, hsa-miR-4772-3p, hsa-miR-3609, hsa-miR-6849-3p, hsa-miR-4433a-3p, hsa-miR-142-5p, hsa-miR-3135b, hsa-miR-1285-3p, hsa-miR-607, hsa-miR-3926, hsa-miR-503-3p, hsa-miR-512-3p, hsa-miR-6788-5p, hsa-miR-4737, hsa-miR-1252-3p, hsa-miR-4701-3p, hsa-miR-2276-3p, hsa-miR-16-5p, hsa-miR-1228-3p, hsa-miR-301b-3p, hsa-miR-3681-3p, hsa-miR-620, hsa-miR-577, hsa-miR-548aw, hsa-miR-26b-5p,
hsa-miR-4640-3p, hsa-miR-6721-5p, hsa-miR-128-3p, hsa-miR-1251-3p, hsa-miR-6729-5p, hsa-miR-1910-3p, hsa-miR-146a-5p, hsa-miR-4309, hsa-miR-95-5p, hsa-miR-3620-3p, hsa-miR-196a-3p, hsa-miR-4524a-3p, hsa-miR-3652, hsa-miR-6890-5p, hsa-miR-575, hsa-miR-151a-5p, hsa-miR-548ah-5p, hsa-miR-4732-5p, hsa-miR-6785-5p, hsa-miR-377-3p, hsa-miR-6733-5p, hsa-miR-888-5p, hsa-miR-5094, hsa-miR-1295b-3p, hsa-miR-451b,
hsa-miR-4282, hsa-miR-4717-5p, hsa-miR-378a-5p, hsa-miR-1199-5p, hsa-miR-373-3p, hsa-miR-6865-3p, hsa-miR-1294, hsa-miR-3153, hsa-miR-4802-3p, hsa-miR-6501-5p, hsa-miR-335-5p, hsa-miR-6813-5p, hsa-miR-483-5p, hsa-miR-1976, hsa-miR-454-3p, hsa-miR-3621, hsa-miR-675-3p, hsa-miR-99a-5p, hsa-miR-3913-5p, hsa-miR-5187-5p, hsa-miR-203b-3p, hsa-miR-6132, hsa-miR-92a-3p, hsa-miR-3679-5p, hsa-miR-4314,
hsa-miR-3689a-3p, hsa-miR-148b-5p, hsa-miR-6793-5p, hsa-miR-324-3p, hsa-miR-136-5p, hsa-miR-650, hsa-miR-769-5p, hsa-miR-3612, hsa-miR-1182, hsa-miR-381-5p, hsa-miR-6884-5p, hsa-miR-527, hsa-miR-3150b-3p, hsa-miR-4731-5p, hsa-miR-106a-5p, hsa-miR-6882-3p, hsa-miR-4430, hsa-miR-665, hsa-miR-4722-5p, hsa-let-7b-5p, hsa-miR-4423-5p, hsa-miR-125b-5p, hsa-miR-6756-3p, hsa-miR-6512-3p, hsa-miR-6881-3p,
hsa-miR-6853-5p, hsa-miR-6858-5p, hsa-miR-6796-3p, hsa-miR-590-3p, hsa-miR-3922-5p, hsa-miR-3922-3p, hsa-miR-4710, hsa-miR-6516-3p, hsa-miR-103a-3p, hsa-miR-5590-3p, hsa-miR-195-5p, hsa-miR-550b-2-5p, hsa-miR-409-3p, hsa-miR-4478, hsa-miR-30c-1-3p, hsa-miR-301a-3p, hsa-miR-15a-5p, hsa-miR-34b-3p, hsa-miR-4779, hsa-miR-584-3p, hsa-miR-5008-5p, hsa-miR-628-5p, hsa-miR-30b-3p, hsa-miR-33a-3p, hsa-miR-1178-5p,
hsa-miR-655-3p, hsa-miR-125a-3p, hsa-miR-130b-5p, hsa-miR-511-5p, hsa-miR-193a-5p

microRNA set: negative regulation of viral genome replication (GO:0045071)
